Organism: Mus musculus
Source: miEAA, GO Annotations indirect mature

microRNAs (5):
mmu-let-7b-5p, mmu-miR-1962, mmu-miR-320-3p, mmu-miR-425-5p, mmu-miR-485-5p

microRNA set: keratan sulfate catabolic process (GO:0042340)
